Congenital disorder of glycosylation, type 1DD
Rattus norvegicus, Rat Genome Database disease ontology annotations

A disease characterized by distinct facial features alongside severe neurologic involvement including hypotonia, scoliosis, contractures, profoundly impaired intellectual development, epilepsy, and sensorineural hearing loss. Caused by homozygous or compound heterozygous mutation in the pseudoautosomal genes DHRSX or DHRSY.

Identifier: DOID:9009263
Synonyms: CDG1DD
Parent terms: is a congenital disorder of glycosylation type I
Evidence codes: ISO sequence orthology

Genes annotated directly (1):
- Dhrsx (dehydrogenase/reductase X-linked): ISO from ClinVar; ISO from OMIM
